Organism: Homo sapiens
Source: DisGeNET, all sources
Class: Sign or Symptom

Score below 0.1, mostly text-mined (6):
- ACACA (acetyl-CoA carboxylase alpha)
- CYP2D6 (cytochrome P450 family 2 subfamily D member 6 (gene/pseudogene))
- NARS1 (asparaginyl-tRNA synthetase 1)
- VEGFA (vascular endothelial growth factor A)
- BMS1 (BMS1 ribosome biogenesis factor)
- SPNS1 (SPNS lysolipid transporter 1, lysophospholipid)

Disease: Moderate pain
UMLS: C0278139
